microRNA set: GGAGCCC
Species: Gallus gallus
Database: miEAA, miRBase Seed family mature

microRNAs (1):
gga-miR-6561-3p
